GOBP_RNA_CAPPING
Mus musculus, MSigDB 2026.2.Mm, GO biological process

RNA capping

Exact source: GO:0036260

Members (8):
- Tgs1 (trimethylguanosine synthase 1)
- Ramacl (RNA guanine-7 methyltransferase activating subunit like)
- Ncbp1 (nuclear cap binding protein subunit 1)
- Cmtr1 (cap methyltransferase 1)
- Cmtr2 (cap methyltransferase 2)
- Rngtt (RNA guanylyltransferase and 5'-phosphatase)
- Rnmt (RNA (guanine-7-) methyltransferase)
- Ramac (RNA guanine-7 methyltransferase activating subunit)
